Organism: Saccharomyces cerevisiae S288C
Source: Gene Ontology annotations
Aspect: biological process
Evidence codes: IBA biological aspect of ancestor; IDA direct assay; IEA electronic annotation; IMP mutant phenotype

Genes annotated directly (7):
- APQ12 (Apq12p): involved in, IMP PMID:17724120; IMP PMID:20016074
- BRL1 (Brl1p): involved in, IMP PMID:15882446; IEA; IBA
- BRR6 (Brr6p): involved in, IMP PMID:20016074; IEA; IBA
- NEM1 (Nem1-Spo7 phosphatase catalytic subunit NEM1): involved in, IDA PMID:9822591; IMP PMID:9822591
- SAR1 (Arf family GTPase SAR1): involved in, IMP PMID:31406088
- SPO7 (Nem1-Spo7 phosphatase regulatory subunit SPO7): involved in, IDA PMID:9822591; IMP PMID:9822591; IBA
- UIP4 (Uip4p): acts upstream of or within, IMP (occurs in nuclear envelope) PMID:35171083

Complexes and other annotated entities (1):
- Nem1-Spo7 phosphatase complex: involved in, IDA PMID:9822591

Further genes annotated to more specific terms (10):
- CDC42 (Rho family GTPase CDC42)
- CHM7 (phosphatidic acid-binding protein CHM7)
- HEH2 (Heh2p)
- KAR5 (Kar5p)
- PRM3 (pheromone-regulated protein PRM3)
- SNF7 (ESCRT-III subunit protein SNF7)
- SRC1 (Src1p)
- VPS20 (ESCRT-III subunit protein VPS20)
- VPS4 (AAA family ATPase VPS4)
- VPS60 (Vps60p)

GO term: nuclear envelope organization
A process that is carried out at the cellular level which results in the assembly, arrangement of constituent parts, or disassembly of the nuclear envelope.
Identifier: GO:0006998
Synonyms: nuclear envelope organisation
Parent terms: is a membrane organization; part of nucleus organization; part of endomembrane system organization
Child terms with annotated genes: nuclear membrane organization (12)
